# AT3G11280

Organism: Arabidopsis thaliana
Source: AGRIS AtRegNet

DAP-seq targets, PMID 27203113 (1812):
A/N-InvD, AAE17, AAO2, ABA3, ABA4, ABCF1, ABCG30, ABCG38, ABS2, ACR11, ACS, ACS11, ACS8, ACX1, ACX3, ACX4, ADL6, AFO, AFP1, AGD15, AGL31, AGL62, AGL72, AGO2, AGP13,
ALB1, ALDH2B7, ALIS1, ALY3, ANK, ANL2, AOP1, AP4.3A, APC2, APE2, APG5, APG8H, APK, APK4, APL4, APM1, APO1, APR1, APX6, AR781, ARA1, ARF14, ARI4, ARL, ARL1,
ARO4, ASA2, ASD1, ASML2, AT1G01320, AT1G01355, AT1G01490, AT1G02160, AT1G02540, AT1G02816, AT1G03010, AT1G03320, AT1G03610, AT1G03620, AT1G03700, AT1G04090, AT1G04300, AT1G05136, AT1G05140, AT1G05291, AT1G05310, AT1G05577, AT1G05910, AT1G06340, AT1G06900,
AT1G07160, AT1G07210, AT1G07440, AT1G07700, AT1G07940, AT1G07985, AT1G08125, AT1G08592, AT1G09060, AT1G09195, AT1G09310, AT1G10280, AT1G10455, AT1G10980, AT1G11360, AT1G11370, AT1G11915, AT1G12160, AT1G12310, AT1G12380, AT1G12440, AT1G12720, AT1G12830, AT1G13448, AT1G13650,
AT1G13880, AT1G14048, AT1G14580, AT1G14755, AT1G15010, AT1G15610, AT1G17010, AT1G17345, AT1G17615, AT1G17830, AT1G18240, AT1G18680, AT1G18810, AT1G18990, AT1G19040, AT1G19396, AT1G20890, AT1G20920, AT1G20967, AT1G21560, AT1G21580, AT1G21730, AT1G21780, AT1G22010, AT1G22110,
AT1G22120, AT1G22290, AT1G22550, AT1G22580, AT1G23074, AT1G23330, AT1G23390, AT1G24060, AT1G24250, AT1G24733, AT1G26160, AT1G26170, AT1G26190, AT1G26815, AT1G27050, AT1G28120, AT1G28304, AT1G29220, AT1G29475, AT1G29480, AT1G29640, AT1G30090, AT1G30150, AT1G30310, AT1G30390,
AT1G31040, AT1G31072, AT1G31130, AT1G31300, AT1G31730, AT1G31760, AT1G32190, AT1G32710, AT1G32740, AT1G33050, AT1G33055, AT1G33260, AT1G33270, AT1G33360, AT1G33660, AT1G33813, AT1G33817, AT1G33970, AT1G34160, AT1G34220, AT1G34240, AT1G34315, AT1G34560, AT1G34640, AT1G35050,
AT1G35210, AT1G35535, AT1G35663, AT1G35735, AT1G35770, AT1G35960, AT1G36070, AT1G36185, AT1G36305, AT1G36320, AT1G36622, AT1G36936, AT1G36970, AT1G38430, AT1G41775, AT1G41835, AT1G42050, AT1G42300, AT1G42410, AT1G42420, AT1G42515, AT1G42727, AT1G42960, AT1G43030, AT1G43040,
AT1G43171, AT1G43575, AT1G43630, AT1G43835, AT1G44050, AT1G44060, AT1G44075, AT1G44080, AT1G44094, AT1G44130, AT1G44890, AT1G45015, AT1G46120, AT1G47320, AT1G47910, AT1G47946, AT1G47970, AT1G48280, AT1G48330, AT1G48400, AT1G49170, AT1G49260, AT1G49500, AT1G49900, AT1G49920,
AT1G50630, AT1G50950, AT1G51120, AT1G51130, AT1G51400, AT1G51910, AT1G52210, AT1G52270, AT1G52610, AT1G52810, AT1G52820, AT1G52990, AT1G53163, AT1G53220, AT1G53543, AT1G53550, AT1G53780, AT1G54380, AT1G54450, AT1G54860, AT1G54950, AT1G55220, AT1G55390, AT1G55410, AT1G56100,
AT1G56390, AT1G56675, AT1G58310, AT1G59880, AT1G60010, AT1G60075, AT1G60750, AT1G60900, AT1G60913, AT1G61080, AT1G61320, AT1G61700, AT1G62320, AT1G62370, AT1G62760, AT1G62935, AT1G63060, AT1G63210, AT1G63550, AT1G63640, AT1G63790, AT1G63870, AT1G64065, AT1G64190, AT1G64340,
AT1G64490, AT1G64563, AT1G64628, AT1G65010, AT1G65200, AT1G65240, AT1G65760, AT1G66260, AT1G66290, AT1G66345, AT1G66450, AT1G66475, AT1G66540, AT1G66710, AT1G67420, AT1G67460, AT1G67750, AT1G67785, AT1G67856, AT1G68140, AT1G68340, AT1G68360, AT1G68500, AT1G68580, AT1G68710,
AT1G69070, AT1G69485, AT1G69790, AT1G70000, AT1G70010, AT1G70200, AT1G70430, AT1G70630, AT1G70820, AT1G71410, AT1G71940, AT1G72060, AT1G72640, AT1G74545, AT1G74680, AT1G74830, AT1G75140, AT1G75550, AT1G76230, AT1G76405, AT1G76590, AT1G76620, AT1G76870, AT1G77730, AT1G78010,
AT1G78450, AT1G78760, AT1G79020, AT1G79245, AT1G80133, AT1G80930, AT2G01023, AT2G01060, AT2G01900, AT2G02590, AT2G02835, AT2G02840, AT2G03650, AT2G03750, AT2G03910, AT2G03933, AT2G04063, AT2G04090, AT2G04190, AT2G04790, AT2G05025, AT2G05150, AT2G05350, AT2G05700, AT2G05780,
AT2G06000, AT2G06002, AT2G06180, AT2G06720, AT2G06902, AT2G06906, AT2G07230, AT2G07240, AT2G07510, AT2G07540, AT2G07550, AT2G07789, AT2G09388, AT2G09838, AT2G09850, AT2G10205, AT2G10760, AT2G10950, AT2G11010, AT2G11190, AT2G11290, AT2G11410, AT2G11610, AT2G11660, AT2G11690,
AT2G11778, AT2G11910, AT2G12385, AT2G12390, AT2G12460, AT2G13050, AT2G13274, AT2G13280, AT2G13450, AT2G13490, AT2G13580, AT2G13700, AT2G14190, AT2G14370, AT2G14595, AT2G14600, AT2G14793, AT2G14950, AT2G15280, AT2G15380, AT2G15740, AT2G15770, AT2G15815, AT2G16050, AT2G16505,
AT2G16510, AT2G16690, AT2G16940, AT2G17410, AT2G17920, AT2G17960, AT2G18490, AT2G19090, AT2G19380, AT2G19460, AT2G19960, AT2G20100, AT2G20830, AT2G21430, AT2G21530, AT2G21920, AT2G22088, AT2G22145, AT2G22335, AT2G22350, AT2G22360, AT2G22482, AT2G22660, AT2G22790, AT2G22821,
AT2G22880, AT2G23100, AT2G23840, AT2G24140, AT2G24240, AT2G24550, AT2G24748, AT2G24800, AT2G25100, AT2G25200, AT2G25890, AT2G25910, AT2G26030, AT2G26850, AT2G27500, AT2G27700, AT2G28120, AT2G28280, AT2G28400, AT2G29930, AT2G30020, AT2G31110, AT2G31240, AT2G31820, AT2G31850,
AT2G32020, AT2G32360, AT2G32470, AT2G32500, AT2G32580, AT2G32850, AT2G33160, AT2G33190, AT2G33730, AT2G33930, AT2G34585, AT2G34740, AT2G35170, AT2G35220, AT2G35680, AT2G36700, AT2G36770, AT2G37220, AT2G37230, AT2G37370, AT2G37510, AT2G37600, AT2G37670, AT2G37950, AT2G37990,
AT2G38250, AT2G38370, AT2G38410, AT2G38630, AT2G38870, AT2G39000, AT2G39170, AT2G39210, AT2G39400, AT2G39782, AT2G40110, AT2G40116, AT2G40230, AT2G40240, AT2G40360, AT2G40510, AT2G41120, AT2G41270, AT2G41580, AT2G41790, AT2G42030, AT2G42140, AT2G42370, AT2G42960, AT2G43371,
AT2G43540, AT2G43640, AT2G44730, AT2G44735, AT2G44920, AT2G45300, AT2G45530, AT2G46170, AT2G46550, AT2G46662, AT2G46670, AT2G47120, AT2G48000, AT3G01085, AT3G01260, AT3G01326, AT3G01345, AT3G01350, AT3G01560, AT3G03230, AT3G04350, AT3G04854, AT3G05150, AT3G05220, AT3G05390,
AT3G05400, AT3G05670, AT3G05675, AT3G05830, AT3G06868, AT3G07140, AT3G07690, AT3G08505, AT3G09032, AT3G09080, AT3G09250, AT3G09375, AT3G10020, AT3G10060, AT3G10290, AT3G10320, AT3G10460, AT3G10590, AT3G11310, AT3G11420, AT3G11450, AT3G11690, AT3G11780, AT3G12260, AT3G12460,
AT3G12940, AT3G13061, AT3G13430, AT3G13500, AT3G13740, AT3G13760, AT3G13940, AT3G13990, AT3G14260, AT3G14700, AT3G14920, AT3G15220, AT3G15300, AT3G15450, AT3G15570, AT3G15710, AT3G15770, AT3G16020, AT3G16120, AT3G16175, AT3G16350, AT3G16780, AT3G17570, AT3G18170, AT3G18350,
AT3G18760, AT3G19663, AT3G19895, AT3G19910, AT3G20010, AT3G20720, AT3G20790, AT3G21330, AT3G21481, AT3G21710, AT3G21791, AT3G22183, AT3G22210, AT3G22470, AT3G22845, AT3G23080, AT3G23270, AT3G23860, AT3G23900, AT3G23970, AT3G24080, AT3G24360, AT3G24690, AT3G25130, AT3G25280,
AT3G25290, AT3G25750, AT3G25805, AT3G26430, AT3G26490, AT3G26511, AT3G26560, AT3G26561, AT3G26720, AT3G27640, AT3G27968, AT3G28153, AT3G28190, AT3G28216, AT3G28295, AT3G28600, AT3G28705, AT3G28715, AT3G28830, AT3G29075, AT3G29120, AT3G29140, AT3G29205, AT3G29240, AT3G29636,
AT3G29639, AT3G29644, AT3G29660, AT3G29820, AT3G30110, AT3G30170, AT3G30190, AT3G30393, AT3G30570, AT3G30685, AT3G30708, AT3G30716, AT3G30718, AT3G30769, AT3G30805, AT3G30821, AT3G30843, AT3G30867, AT3G31908, AT3G32029, AT3G32310, AT3G32387, AT3G33030, AT3G33058, AT3G33072,
AT3G33074, AT3G33082, AT3G33121, AT3G33130, AT3G41979, AT3G42090, AT3G42200, AT3G42206, AT3G42245, AT3G42256, AT3G42258, AT3G42316, AT3G42380, AT3G42440, AT3G42645, AT3G42680, AT3G42714, AT3G42766, AT3G42796, AT3G42806, AT3G42810, AT3G42820, AT3G42900, AT3G43128, AT3G43170,
AT3G43200, AT3G43340, AT3G43420, AT3G43530, AT3G43546, AT3G43684, AT3G43710, AT3G43826, AT3G43832, AT3G43863, AT3G43955, AT3G44070, AT3G44080, AT3G44270, AT3G44690, AT3G44713, AT3G44810, AT3G45190, AT3G45242, AT3G45252, AT3G45525, AT3G45560, AT3G45570, AT3G46260, AT3G47200,
AT3G48185, AT3G48195, AT3G48940, AT3G48960, AT3G49020, AT3G49400, AT3G49490, AT3G49790, AT3G50337, AT3G50550, AT3G50560, AT3G50590, AT3G50690, AT3G50990, AT3G51180, AT3G51250, AT3G51325, AT3G51350, AT3G51700, AT3G51750, AT3G53040, AT3G53550, AT3G54802, AT3G55060, AT3G55430,
AT3G55677, AT3G55940, AT3G56080, AT3G57160, AT3G57880, AT3G58030, AT3G58320, AT3G58390, AT3G58400, AT3G58510, AT3G59230, AT3G59480, AT3G59630, AT3G59940, AT3G60110, AT3G60270, AT3G60520, AT3G60760, AT3G60897, AT3G61390, AT3G62550, AT3G62725, AT3G62860, AT4G00232, AT4G00238,
AT4G00250, AT4G00305, AT4G00880, AT4G00980, AT4G01270, AT4G01335, AT4G01400, AT4G01515, AT4G01516, AT4G01760, AT4G01960, AT4G02210, AT4G02655, AT4G03038, AT4G03420, AT4G03732, AT4G03790, AT4G03810, AT4G03816, AT4G03827, AT4G03911, AT4G04110, AT4G04140, AT4G04170, AT4G04260,
AT4G04293, AT4G04315, AT4G04316, AT4G04635, AT4G04655, AT4G04985, AT4G05073, AT4G05250, AT4G05360, AT4G05591, AT4G05594, AT4G05613, AT4G06548, AT4G06550, AT4G06566, AT4G06614, AT4G06630, AT4G06632, AT4G06654, AT4G06660, AT4G06700, AT4G06708, AT4G07458, AT4G07605, AT4G07806,
AT4G07896, AT4G08028, AT4G08053, AT4G08056, AT4G08090, AT4G08096, AT4G08110, AT4G08336, AT4G08395, AT4G08790, AT4G09070, AT4G09470, AT4G09920, AT4G10160, AT4G10190, AT4G10200, AT4G10490, AT4G10603, AT4G10700, AT4G10870, AT4G11000, AT4G11310, AT4G11340, AT4G11770, AT4G12130,
AT4G12260, AT4G12600, AT4G12790, AT4G13110, AT4G13440, AT4G13611, AT4G13790, AT4G14200, AT4G14270, AT4G14342, AT4G14815, AT4G15630, AT4G15660, AT4G16563, AT4G16670, AT4G16680, AT4G16790, AT4G16840, AT4G16880, AT4G17210, AT4G17250, AT4G17565, AT4G17740, AT4G17900, AT4G17930,
AT4G18150, AT4G18255, AT4G18340, AT4G18540, AT4G18975, AT4G19130, AT4G19420, AT4G19580, AT4G19820, AT4G20810, AT4G21460, AT4G21630, AT4G21745, AT4G21820, AT4G21920, AT4G22620, AT4G22750, AT4G22790, AT4G22820, AT4G23470, AT4G23950, AT4G24370, AT4G24710, AT4G25940, AT4G26060,
AT4G26288, AT4G26540, AT4G26600, AT4G26710, AT4G26950, AT4G27130, AT4G27290, AT4G27300, AT4G27450, AT4G27700, AT4G28080, AT4G28290, AT4G28450, AT4G29654, AT4G29890, AT4G30910, AT4G30940, AT4G31310, AT4G31880, AT4G32030, AT4G32130, AT4G32295, AT4G32330, AT4G32700, AT4G32960,
AT4G33110, AT4G33120, AT4G33480, AT4G33740, AT4G34035, AT4G34560, AT4G34960, AT4G35130, AT4G35725, AT4G35750, AT4G35850, AT4G36000, AT4G36120, AT4G36550, AT4G36850, AT4G36860, AT4G37235, AT4G37510, AT4G37710, AT4G38370, AT4G38490, AT4G39050, AT4G39675, AT4G39960, AT4G40011,
AT5G02021, AT5G02280, AT5G02520, AT5G03285, AT5G03310, AT5G03460, AT5G03545, AT5G03837, AT5G04460, AT5G04760, AT5G04920, AT5G05210, AT5G05370, AT5G06360, AT5G06380, AT5G06400, AT5G06520, AT5G06560, AT5G06670, AT5G06770, AT5G07170, AT5G07215, AT5G07310, AT5G07685, AT5G07800,
AT5G08110, AT5G10320, AT5G10540, AT5G10850, AT5G10950, AT5G12085, AT5G13070, AT5G13340, AT5G13475, AT5G13825, AT5G14460, AT5G14520, AT5G14940, AT5G14990, AT5G15140, AT5G15190, AT5G15700, AT5G16330, AT5G16720, AT5G16730, AT5G17160, AT5G17530, AT5G17570, AT5G17910, AT5G17960,
AT5G18490, AT5G19480, AT5G19960, AT5G20030, AT5G20170, AT5G21940, AT5G21970, AT5G22560, AT5G22730, AT5G22930, AT5G23110, AT5G23280, AT5G23405, AT5G23520, AT5G23950, AT5G24352, AT5G24735, AT5G24870, AT5G24890, AT5G25000, AT5G25290, AT5G25310, AT5G25470, AT5G25754, AT5G26320,
AT5G26775, AT5G26800, AT5G27240, AT5G27400, AT5G27606, AT5G27730, AT5G27770, AT5G27800, AT5G27850, AT5G28240, AT5G28250, AT5G28300, AT5G28463, AT5G28495, AT5G28497, AT5G28500, AT5G28520, AT5G28545, AT5G28605, AT5G28894, AT5G28927, AT5G29029, AT5G29560, AT5G29577, AT5G29580,
AT5G31122, AT5G31838, AT5G32053, AT5G32112, AT5G32950, AT5G33050, AT5G33533, AT5G34728, AT5G34820, AT5G34925, AT5G35100, AT5G35120, AT5G35240, AT5G35320, AT5G35341, AT5G35555, AT5G35610, AT5G35680, AT5G35775, AT5G35860, AT5G35965, AT5G37320, AT5G37352, AT5G37360, AT5G37381,
AT5G37440, AT5G37560, AT5G37940, AT5G38285, AT5G38393, AT5G38600, AT5G39010, AT5G39080, AT5G39110, AT5G39533, AT5G39770, AT5G40060, AT5G40460, AT5G40630, AT5G40790, AT5G40900, AT5G41170, AT5G41670, AT5G41770, AT5G42190, AT5G42200, AT5G42280, AT5G42690, AT5G43520, AT5G43830,
AT5G44000, AT5G44040, AT5G44080, AT5G44090, AT5G44565, AT5G44680, AT5G44820, AT5G45520, AT5G45973, AT5G46010, AT5G46040, AT5G46710, AT5G46770, AT5G47020, AT5G47090, AT5G47130, AT5G47360, AT5G47510, AT5G47830, AT5G48110, AT5G48270, AT5G48560, AT5G48590, AT5G49120, AT5G49140,
AT5G49320, AT5G49440, AT5G49448, AT5G50310, AT5G50340, AT5G51190, AT5G51270, AT5G51390, AT5G51580, AT5G51680, AT5G52780, AT5G52901, AT5G53140, AT5G53440, AT5G54530, AT5G54540, AT5G54790, AT5G55040, AT5G55132, AT5G55570, AT5G55650, AT5G55660, AT5G55690, AT5G55830, AT5G56050,
AT5G56100, AT5G56200, AT5G56350, AT5G56865, AT5G57100, AT5G57150, AT5G58280, AT5G58330, AT5G58720, AT5G59230, AT5G60130, AT5G60140, AT5G60142, AT5G60190, AT5G60530, AT5G60570, AT5G60680, AT5G60820, AT5G61100, AT5G61300, AT5G61560, AT5G61590, AT5G61610, AT5G61660, AT5G62750,
AT5G62780, AT5G62960, AT5G63135, AT5G63260, AT5G63520, AT5G63640, AT5G63740, AT5G63940, AT5G64341, AT5G64342, AT5G64343, AT5G64450, AT5G64550, AT5G64552, AT5G64790, AT5G64910, AT5G65535, AT5G65660, AT5G65900, AT5G65910, AT5G66540, AT5G66590, AT5G66675, AT5G66940, AT5G67340,
AT5G67411, AT5MAT, ATE1, ATG8E, ATHM2, ATL15, ATMAP65-6, ATPC1, ATPMEPCRB, ATPMEPCRC, ATRER1A, ATRZ-1A, ATS1, AtSec20, AtSPO22, AUR2, AVA-P2, BBX21, BBX28, BEE2, BGAL12, BGAL14, BGAL2, BGAL4, BGAL5,
BGLU21, BGLU28, BGLU31, BGLU32, BGLU41, BGLU45, bHLH38, BLH5, BLH6, BMY3, BOP1, BPG2, BRM, BS1, BSK10, BSM, BT2, BT5, BUB3.1, bZIP1, BZIP24, c-NAD-MDH1, CA1, CA2, CAC1,
CALS1, CAM5, CCR3, CDF1, CDF3, CDKB2;2, CER3, CGA1, CHAL, CHB3, CHLM, chr31, CHR38, CHUP1, CID3, CID7, CINV2, CIPK25, CIPK5, CKB2, CLC-B, CLE1, CLE2, CNGC4, COL5,
CPK22, CPL3, CPN10, CPN60B, CPSF100, CPSF73-II, CRK, CRLK1, CRY1, CSLB04, CSN5A, CSY1, CSY2, CUL3B, CYCA3;4, CYCH;1, CYP51G1, CYP705A1, CYP706A5, CYP71B7, CYP76C1, CYP76C6, CYP79A2, CYP87A2, CYP94D1,
CYP97A3, CZF1, DAA1, DAC, DAL1, DCL4, DDL, DEAR2, DER2.1, DFL1, DIN11, DIN2, DIN9, DIP2, DIS2, DiT2.2, DL3, DML2, DOGT1, DOT2, DRT112, DSEL, DUF8, DWF4, DYW1,
ECIP1, ECP63, EDA24, EHD1, EIF3C, EIL3, EIN4, ELF4-L3, EMB1674, EMB1923, EMB2107, EMB2296, EMB2771, EMB3012, EMB3114, EMB3120, EMB3142, EML2, ENODL13, ERF73, ESL1, ETL1, EX1, EXL3, EXLB1,
EXO70B2, EXO70H1, EXPA6, FAC19, FAR1, FAS2, FBA7, FER, FIM5, FIP1[V], FIS2, FKBP15-1, FRO6, FRO7, FT1, FUS3, FUT11, FZR2, G6PD5, GA20OX4, GALK, GALS3, GAMMA CA1, GAPA-2, GAPC1,
GAT1_2.1, GATA19, GATA3, GGP3, GID1C, GL2, GLU1, GLX2-1, GLY3, GLYI7, GLYR2, GPAT1, GPAT4, GPDHC1, GPX4, GRF2, GRF5, GRIK1, GRP5, GSL03, GSTU5, GT-1, GT13, GTG1, GTR1,
GUT15, HAP8, HAT14, HB21, HB23, HB30, HB33, HB40, HCC1, HCD1, HCF136, HDG11, HHP3, HIP1, HIPP21, HIPP22, HK2, HL, HMA2, HMG1, HR4, HTA6, HUB1, HVA22A, HVA22C,
HVA22E, HXK1, HXK2, IAA1, IAA29, IAA8, IBM1, IBR5, ICK6, ILL6, IMPA-2, INT4, IOS1, IQD28, IWS1, J3, KAB1, KAPP, KELP, KNAT6, KT1, KUP10, LAC12, LAC14, LAS1,
LBD21, LBD29, LBO1, LCR34, LCR44, LCR52, LCV2, LDL3, LETM1, LHCA3, LHCA4, LHCB2.2, LHCB4.1, LHCB4.3, LHT2, LOG7, LON1, LOX5, LpxA, LQY1, LSH6, LST8-1, LTA3, LTO1, LUP1,
LysoPL2, MAM1, MAP18, MAP3KA, MAP65-5, MAP70-1, MAP70-5, MAPKKK13, MCM4, MEE13, MEE14, MEE27, MEE31, MEF3, MES3, MET1, MGT5, MHX, MIOX4, MIR156a, MIR167a, MIR169d, MIR400, MIR414, MIR447a,
MIR773a, MIR841a, MIR848, MIR861, MIR865, MIRO3, MLP329, MLP43, MOS7, MPK17, MPK19, MRU1, MST1, mtLPD1, MTO1, MUG1, MUS81, MYB1, MYB10, MYB115, MYB116, MYB120, MYB22, MYB27, MYB33,
MYB37, MYB4, MYB40, MYB45, MYB5, MYB52, MYB56, MYB59, MYB64, MYB73, MYB84, MYB92, MYB95, NAC044, NAC074, NAC076, NAC2, NAC6, NAF1, NAM, NDT1, NEK1, NEK2, NET4B, NF-YB3,
NFXL2, NHD1, NIP5;1, NIP6;1, NIT1, NIT2, NOV, NPSN13, NRPB1, NRPD1A, NRT1.5, NRT1.8, NSP1, NTF2A, NUDT21, NUDT7, NYC1, OBP4, OCP3, OEP16-3, ORC4, OTP85, OXS2, OXS3, PAB8,
PAO1, PAP1, PAP3, PARP2, PAT2, PATL1, PBB2, PCK2, PCL1, PCN, PDE312, PDE320, PDE337, PDE340, PDV1, PEP, PEX19-2, PFA-DSP3, PGAZAT, PGK, PGPS2, PHO1;H1, PHOT1, PHT4;6, PHYC,
PI, PIF3, PIL6, PIRL5, PKT3, PLAT3, PLDDELTA, PMAT2, PMEPCRA, PnsB2, PnsL1, PORA, PP2-A13, PP2-A2, PPC2, PPCK1, PRA1.C, PRK, PRL1, PRR5, PRS, PRXR1, PSAD-1, PSAN, PSAT1,
PSB27, PSB28, PSBO2, PSBX, PSF1, PSK1, PSK4, PSRP6, PTAC17, PTAC6, PTL, PTR3, PUM18, PUM19, PUM24, PUM7, PUM9, PUP1, PyrD, QSOX1, RAB6A, RABA6a, RABB1C, RABC2A, RABE1b,
RAD51B, RAD52-2, RALFL12, RALFL18, RAP2.4, RAP2.7, RAV1, RBCS1A, RBCS1B, RBCS2B, RBCS3B, RBL10, RBL7, RBOH F, RBP1, RBP47B, RBR1, RCAR1, RCI2A, REF6, RFR1, RGTB2, RGXT3, RHA1B, RHF2A,
RHS8, RL5, RLP51, RMI1, RNS2, ROP2, RPA2, RPA32B, RPB5D, RPL15, RPP5, RPP8, RPS9, RR12, RR24, RSH3, RSU1, RTE1, RTFL11, RTFL21, SAB, SAC51, SADHU3-1, SBT1.3, SCPL13,
scpl21, SCPL27, SCR, SCRL3, SCRL5, SDC, SDE3, SDF2, SDHAF2, SECE1, SEP4, SESA4, SESA5, SFP2, SGS3, SHM2, SHM4, SHM7, SIP1, SIP2, SK13, SK18, SKIP1, SKIP2, SKOR,
sks7, SmD3, SNG1, SNL2, SNRK2.10, SOT16, SOT17, SPDS3, SPP1, SRC2, SSR16, STIPL1, STM, STP1, STP14, STP2, SUB1, SULTR3;5, SUMM2, SUR1, SUVH1, SUVR4, SVB, SWEET11, SWEET9,
TAF12, TAP46, TAS3, TBL11, TBL12, TBL20, TBP1, TDT, TDX, TED7, TES, TET3, TET8, TGA10, TGA9, TGH, TIL1, TIL2, TIM44-2, TO2, TPL, TPR16, TPS8, TPS9, TPX2,
TRFL1, TRFL10, TRO, TSD2, TT10, TT2, TTN1, TTN7, TUA3, TXND9, TZP, UBC23, UBC5, UBP1, UBP16, UBQ12, UCH1, UGD2, UGT72E3, UGT85A1, UMAMIT41, UPB1, UTR6, UVH3, VAMP714,
VAMP728, VEL1, VHA-A3, VIN3, VPS24.1, VPS25, WHY3, WIH2, WIH3, WNK10, WNK9, WRI4, WRKY13, WRKY27, WRKY3, WRKY38, WRKY40, WRKY42, WRKY46, WRKY62, WRKY75, WTF9, XIE, XIJ, XPO1B,
XRCC2, XTH11, XYP2, YLMG1-2, YSL5, YUC2, ZF14, ZFHD1, ZFN2, ZFP8, ZIP8, ZW18
